# MYBPC3

Organism: Homo sapiens
Source: miEAA, miRTarBase mature

microRNAs (3):
- hsa-let-7f-1-3p
- hsa-let-7i-3p
- hsa-let-7g-3p
